# protein transport within extracellular region

Organism: Rattus norvegicus
Source: Gene Ontology annotations
Aspect: biological process
Evidence codes: ISO sequence orthology; ISS sequence or structural similarity

The directed movement of proteins in the extracellular region, by means of some agent such as a transporter or pore.

Genes annotated directly (1):
- Afm (afamin): involved in, ISS; ISO

Identifier: GO:0071693
Parent terms: is a protein transport; is a establishment of protein localization to extracellular region; is a protein localization to extracellular region
